# hsa-miR-21

Organism: Homo sapiens
Source: Harmonizome dataset TargetScan Predicted Conserved microRNA Targets
Set type: microRNA
Association: target gene-microRNA associations predicted using conserved miRNA seed sequences
Measurement: association by computational motif search

microRNA 21. microRNAs (miRNAs) are short (20-24 nt) non-coding RNAs that are involved in post-transcriptional regulation of gene expression in multicellular organisms by affecting both the stability and translation of mRNAs. miRNAs are transcribed by RNA polymerase II as part of capped and polyadenylated primary transcripts (pri-miRNAs) that can be either protein-coding or non-coding. The primary transcript is cleaved by the Drosha ribonuclease III enzyme to produce an approximately 70-nt stem-loop precursor miRNA (pre-miRNA), which is further cleaved by the cytoplasmic Dicer ribonuclease to generate the mature miRNA and antisense miRNA star (miRNA*) products. The mature miRNA is incorporated into a RNA-induced silencing complex (RISC), which recognizes target mRNAs through imperfect base pairing with the miRNA and most commonly results in translational inhibition or destabilization of the target mRNA. The RefSeq represents the predicted microRNA stem-loop. [provided by RefSeq, Sep 2009] (NCBI Entrez Gene Database, 406991)

Genes (303):
ZNF367, FGF18, RECK, PBRM1, PELI1, GATAD2B, GRAMD2B, CRYBG2, ST6GAL1, BEST3, ARMCX1, VCL, GID4, PIKFYVE, TGFBI, IL12A, CNKSR2, MSH2, SKI, SOX5, ST3GAL6, GLIS2, LRRC57, CSRNP3, SCML2,
UBE2D3, SLC8A3, PDZD2, CCL1, ADGRG2, PTPN20, CD69, C17orf75, SRL, SLC30A10, PCSK6, PDCD4, MATN2, RMND5A, SPRY1, CCL20, YOD1, STAG2, FRS2, MEIS1, LATS1, LRP6, NTF3, LCOR, CLHC1,
UBR3, SLC35F6, PTPN14, PLEKHA1, MRPL9, RAB11A, KDM7A, CASKIN1, SMAD7, GLCCI1, ACVR1C, PFKM, KLHL42, FAM13A, ARHGAP24, PCBP1, ELF2, JPH1, TIAM1, AP1AR, KLF3, CHD7, TOPORS, CCR7, KRIT1,
SPRY2, STAT3, ASPN, JAG1, BCL7A, NELL2, FASLG, LCORL, RHOB, PITX2, XKR8, MBLAC2, BMP3, TNFRSF11B, ZSWIM6, PTPN9, TET1, KLHL15, WWP1, NFIB, CHL1, TRAPPC8, TBX2, RBPJ, PCBP2,
RPRD1A, TNKS, SESTD1, CBX4, CPEB3, ARHGAP31, BOLL, XKR6, HSDL2, S100A10, SMARCD1, CHIC1, SNX29, LEMD3, DCAF7, SATB1, MAP2K3, ARHGAP32, FAM3C, LIFR, KLF5, MAPK10, MTMR12, STK38L, ZNF217,
MSX1, WNK3, MRPL49, TNRC6B, PER2, LANCL1, KCNK10, PAIP2B, FBXO11, ASF1A, PHF14, CADM1, RFFL, ATPAF1, TAGAP, PLAG1, CEP68, ARHGEF12, BMPR2, RASGRP1, SEZ6L, SASH1, MCTP2, DLX2, MPRIP,
FMN1, CNTFR, MAP3K1, MINDY2, ZNF704, EHD1, TNPO1, BTG2, SRSF3, OLR1, SOX2, SOX7, GTPBP1, FHDC1, UQCRB, OSR1, ALX1, DUSP8, MICALL1, DLGAP1, NBEA, LMBR1, MYCL, MSL1, ESM1,
SLC10A7, ADNP, PPARA, COL4A1, SC5D, SPART, GLYR1, ZFP36L2, MEF2C, FAM107B, STK40, TGFBR2, PPP1R3B, AP4E1, GAB1, EPHA4, ABCD2, AP3M1, RAVER2, KLF6, RBMS3, KIAA1549, RASA1, EGR3, BAHD1,
ZCCHC3, POM121C, MARCHF5, SESN1, KCNT2, ZYG11B, POM121, RP2, SLC7A6, RAB22A, BCL11A, NFIA, PGRMC2, GXYLT1, PAN3, GNG12, NFAT5, TSC1, FBXO28, SLC2A4RG, BCL11B, BRD2, CCL22, CREB5, KBTBD6,
SOX6, ROBO2, EIF1AX, AGO4, RAB6A, PRP4K, CREBL2, PIK3R1, ITGB8, BCL2, BRWD3, AIF1L, TIMP3, CREBRF, DCUN1D3, FGD4, TLK2, DAG1, HNRNPU, CDC25A, THRB, ARHGEF26, ACVR2A, MBNL1, MBNL3,
DNAJA2, CNOT6, SECISBP2L, THBD, SNX19, UBN2, RGS7BP, SOCS6, TRIM33, PRKCE, MEGF9, TMEM260, NPAS3, FOXP2, CUX1, PRRG4, SNTB2, HYCC2, RPS6KA3, KCNA1, YAP1, SCRN1, MTAP, IFFO2, PPP3CA,
IL6R, ALX4, RALGPS2, TNS1, DNAJC16, GABRB2, ERG, TRPM7, SETD1B, ZFTA, PURB, PAG1, FGF1, TMEM132E-DT, PI15, STRN, UNC80, KLF12, KPNA4, EIF4EBP2, SPPL3, TGFB2, CDK6, SPRY4, ZBTB47,
NR2C2, BNC2, PTGR3

Link: http://www.targetscan.org/cgi-bin/targetscan/vert_70/targetscan.cgi?mirg=hsa-miR-21
